Organism: Mus musculus
Source: CellMarker 2.0
Tissue: Fetal liver
Condition: normal

Marker genes (3):
- Ccr2 (C-C motif chemokine receptor 2): experiment (PMID 32690901)
- Ly6c1 (lymphocyte antigen 6 family member C1): experiment (PMID 32690901)
- S100a8 (S100 calcium binding protein A8 (calgranulin A)): experiment (PMID 32690901)

Cell type: Monocyte, Fetal liver
Cell Ontology: CL:0000576
Papers: Comparative analysis of cell lineage differentiation during hepatogenesis in humans and mice at the single-cell transcriptome level. Cell research 2020 (PMID 32690901)
